Organism: Homo sapiens
Source: ChEA3 tissue library, osteoblast
Content: genes co-expressed with the factor in samples of this tissue

Co-expressed genes (300):
ZBTB8A, SIAH1, THUMPD1, ZNF480, CPSF2, BDP1, USP8, ZBTB35, ZNF829, SOCS4, ATP6V0A2, BRWD3, TBCCD1, TRIM44, PHF14, CDKL5, CLPX, THAP5, WDR89, USP16, MTPAP, ZNF660, ADGRG2, CCT6B, ZNF268,
SGK3, ZNF567, TWF1, PDE12, COPS2, KATNBL1, RBM7, PPP2R5C, PARP11, VIRMA, ZNF583, ABO, RABGAP1L, TMEM65, FAM9C, ZNF527, RP11-574M7.1, TMC2, METTL6, ERCC4, TRPM3, CEP83, ZNF283, SENP7, UEVLD,
INTU, ZDHHC15, IGFL4, CEP164P1, IPO7, ZNF19, FAM47E, DR1, APOOL, NPAP1, ITK, LDHAL6CP, SP4, TBC1D32, TCEANC, LILRB4, ZNF780A, TMPRSS4, GPR83, ASB4, RP5-1063M23.3, ZFP82, SMAD2, ABRAXAS1, LRRC58,
CYP4F11, MTO1, ZBP1, UFSP2, TSEN15, BLOC1S6, KRABD5, SRARP, ZNF675, FYB2, C4BPB, ZNF280D, ZNF766, SCLT1, TPTEP1, MACROD2, NBPF10, RAB33B, THAP12, GMFB, ARL5A, ZNF37A, YES1, ZNF791, ARL5B,
ZRANB3, SLC25A46, ACER3, CRK, MYLK3, AGO2, ZNF568, EIF4E, ZNF382, MTIF2, KIAA0586, GALR1, BEND6, CHP2, ZNF252P, ZNF562, TAC4, FCRL5, REL, CNKSR3, TNR, RORC, USP15, KTN1, AL596220.1,
ACSM2A, TRNT1, WAPL, PPIP5K2, EPC2, F2RL3, CYB5R4, SEPTIN7, ZNF345, GTF2IP7, GNAI3, FYTTD1, ZNF426, SYNJ2BP, GADL1, HTN1, ZNF200, TOGARAM2, PUS7L, BTF3L4, KIAA2012, AFG1L, MYNN, RP5-994D16.11, TMEM209,
RPAP2, ZBTB10, RP11-382A20.3, VPS54, RP1-130L23.1, SREK1, HMGN2P46, UBE2Q2, TPR, ETFBKMT, FGF13, ICE2, STK33, APC, GTPBP8, ACADSB, AL023806.1, ZNF891, PMS1, NEDD4, SULT1C5P, IQCF3, ZNF670-ZNF695, PDE6A, TYW3,
SANBR, TLK2, ZNF713, SRD5A1, TPH2, ANXA13, PTCHD1, RPL3L, PTP4A2, ATF2, INSL6, ZNF611, AKR1B15, FBXO15, SETD3, UBE2Q2P2, PURA, ZNF124, CSPP1, UTP15, CSNK1G3, IFT88, ZNF571, TARS1, ZNF28,
EIF3A, ZKSCAN3, RP11-719K4.7, EPC1, LRRC57, PANK3, FCRL3, AGO1, PHF20L1, SET, NAPG, DDX52, ME2, CC2D2B, HTRA4, NPFFR1, ZNF546, SLC24A1, CCDC91, ZNF674, ZNF850, EYS, NOPCHAP1, ZNF548, TTLL11,
OLA1P3, ZNF644, CFAP221, ZNF347, RBPMSLP, PTPN11, RP1-76C18.1, RDH16, CCDC30, AGTPBP1, BNIP2, MTAP, UNC80, ZNF844, CCDC169, UBE2D4, CTCFL, ADGRF1, ZNF445, AMD1P4, PRDM7, NUBPL, SLC22A25, RP11-188P8.3, ZEB2,
PPP4R2, PLEKHA3, RXYLT1, PRMT3, UNC13C, SEPTIN14, SLFN12L, AMER2, HTN3, NUDT3, NFX1, AGO3, EPPIN, RGR, TRAPPC2, FERRY3, ALG11, RPH3A, SHISAL2A, ASNSD1, HMGN1P12, MCUR1, PIGX, COX18, ADGRD2,
CYP46A1, AGPS, DIPK2B, PPP1R2, CCDC122, RP11-124L9.2, ANKRD36BP2, MPHOSPH9, ATAD2B, ZNF519, HYKK, SACK1F, COX5BP3, ATP10B, NFATC3, FAM120C, NDUFB9P1, CCAR1, AC008072.1, TRIM24, SLC14A2, ADH4, RP11-12A20.6, KCNV1, PLEKHD1

Transcription factor: ZNF639 (zinc finger protein 639)
